Abnormal T cell proliferation
Homo sapiens, Human Phenotype Ontology gene annotations

Any abnormality in the multiplication or reproduction of T cells, which results in the expansion of a cell population.

Identifier: HP:0031379
Synonyms: Defective T cell proliferation
Parent terms: is a Abnormal T cell physiology; is a Abnormal lymphocyte proliferation
Child terms with annotated genes: Decreased mitogen-induced T-cell proliferation (43); Decreased antigen-specific T cell proliferation (11)

Genes with this phenotype in their diseases (8):
- CD3E (CD3 epsilon subunit of T-cell receptor complex): immunodeficiency 18 (OMIM:615615, 3/3)
- LIG1 (DNA ligase 1): immunodeficiency 96 (OMIM:619774, 1/1)
- MRTFA (myocardin related transcription factor A): immunodeficiency 66 (OMIM:618847, 1/1)
- CTPS1 (CTP synthase 1): combined immunodeficiency due to CTPS1 deficiency (OMIM:615897, 1/4)
- TGFB1 (transforming growth factor beta 1): inflammatory bowel disease, immunodeficiency, and encephalopathy (OMIM:618213)
- RASGRP1 (RAS guanyl releasing protein 1): immunodeficiency 64 (OMIM:618534, 1/1)
- LAT (linker for activation of T cells): severe combined immunodeficiency due to LAT deficiency (OMIM:617514, 5/5)
- WIPF1 (WAS/WASL interacting protein family member 1): Wiskott-Aldrich syndrome 2 (OMIM:614493, 1/1)

Further genes annotated to more specific terms (48):
AK2, BCL11B, CARD11, CD247, CD27, CD3D, CIITA, COPG1, DCLRE1C, DOCK2, EXTL3, FOXN1, IKBKB, IL2RA, IL2RG, IL7R, ITPR3, JAK3, KLHDC8B, KNSTRN, LCP2, MALT1, MAN2B2, MCM10, MGAT2,
MYD88, NHEJ1, NSMCE3, PGM3, PIK3CD, PNP, PTPRC, RAC2, RAG1, RAG2, RELB, RFX5, RFXANK, RFXAP, RMRP, RNF31, SLF2, STAT1, SYK, TNFRSF9, TTC7A, WAS, ZAP70
